transmembrane signaling receptor activity
Mus musculus, Gene Ontology annotations

Combining with an extracellular or intracellular signal and transmitting the signal from one side of the membrane to the other to initiate a change in cell activity or state as part of signal transduction.

Identifier: GO:0004888
Synonyms: transmembrane signalling receptor activity
Parent terms: is a signaling receptor activity
Child terms with annotated genes: non-tyrosine kinase fibroblast growth factor receptor activity (1); opsonin receptor activity (5); complement receptor activity (14); cytokine receptor activity (114); G protein-coupled receptor activity (1887); olfactory receptor activity (1144); osmosensor activity (7); death receptor activity (10); netrin receptor activity (6); axon guidance receptor activity (11); glutamate receptor activity (26); hedgehog receptor activity (3); sulfonylurea receptor activity (2); taste receptor activity (41); acetylcholine receptor activity (18); nucleotide receptor activity (19); latrotoxin receptor activity (1); GABA receptor activity (23); semaphorin receptor activity (13); transmembrane receptor protein phosphatase activity (5); transmembrane receptor protein kinase activity (81); immunoglobulin receptor activity (9); neurotensin receptor activity, non-G protein-coupled (1); MHC class I receptor activity (10); MHC class Ib receptor activity (9); MHC class II receptor activity (7); apolipoprotein A-I receptor activity (2); reelin receptor activity (2); collagen receptor activity (6); neuregulin receptor activity (3); Wnt receptor activity (15); serotonin receptor activity (13); mechanoreceptor activity (1)
Aspect: molecular function
Further genes annotated only to more specific terms: 2063
Evidence codes: IBA biological aspect of ancestor; IDA direct assay; IEA electronic annotation; IMP mutant phenotype; IPI physical interaction; ISA sequence alignment; ISO sequence orthology; ISS sequence or structural similarity; NAS non-traceable author statement; TAS traceable author statement

Genes annotated directly (50):
- Lepr (leptin receptor): enables, TAS PMID:9102398
- Tlr1 (toll-like receptor 1): contributes to, ISO | enables, NAS PMID:11081518; IEA
- Antxr1 (anthrax toxin receptor 1): enables, ISS; IBA; IEA; ISO
- Trpv1 (transient receptor potential cation channel, subfamily V, member 1): enables, ISS; ISO
- Eda2r (ectodysplasin A2 receptor): enables, ISS; IBA; IEA; ISO
- Cd8a (CD8 subunit alpha): enables, IPI with Pilra PMID:35617401
- Cd3d (CD3 antigen, delta polypeptide): enables, IEA; IBA
- Clec1b (C-type lectin domain family 1, member b): enables, ISS; IBA; IEA; ISO; 1 more
- Trem1 (triggering receptor expressed on myeloid cells 1): enables, IBA; ISO
- Cd72 (CD72 antigen): enables, IEA; IBA; ISO
- Cd28 (CD28 antigen): enables, ISS; IEA; ISO
- Mrc1 (mannose receptor, C type 1): enables, IDA PMID:1421407; IBA
- Lgr5 (leucine rich repeat containing G protein coupled receptor 5): enables, IDA PMID:21727895; IEA; ISO
- Klre1 (killer cell lectin-like receptor family E member 1): enables, IDA (occurs in natural killer cell) PMID:14707119; IBA
- Sema4d (sema domain, immunoglobulin domain (Ig), transmembrane domain (TM) and short cytoplasmic domain, (semaphorin) 4D): enables, ISS; IEA; ISO
- Cd79a (CD79A antigen (immunoglobulin-associated alpha)): contributes to, IDA PMID:8626447; IBA | enables, IDA PMID:1439759; IDA (part of B cell receptor signaling pathway; directly positively regulates protein tyrosine kinase activity) PMID:8626447; IEA
- Sema6a (sema domain, transmembrane domain (TM), and cytoplasmic domain, (semaphorin) 6A): enables, IMP PMID:20877282
- Cd3g (CD3 antigen, gamma polypeptide): enables, IEA; ISS; IBA; ISO
- Adgrb1 (adhesion G protein-coupled receptor B1): enables, IDA PMID:17960134; IEA
- Lgr4 (leucine-rich repeat-containing G protein-coupled receptor 4): enables, IDA PMID:21693646; IEA; ISO
- Fcamr (Fc receptor, IgA, IgM, high affinity): enables, IDA PMID:11062505; IBA
- Clec2d (C-type lectin domain family 2, member d): enables, ISS PMID:11398965
- Tlr2 (toll-like receptor 2): contributes to, ISO | enables, IEA
- Slc22a17 (solute carrier family 22 (organic cation transporter), member 17): enables, IMP PMID:16377569
- Ighm (immunoglobulin heavy constant mu): enables, IDA PMID:1373499
- Notch1 (notch 1): enables, ISO; IEA
- Lag3 (lymphocyte-activation gene 3): enables, IDA PMID:12209638; IDA (occurs in T cell) PMID:12421911; IDA PMID:30580966; IDA (part of negative regulation of T cell receptor signaling pathway) PMID:35413245; 8 more
- Nrxn2 (neurexin II): enables, IDA PMID:21424692; IBA
- Clec2h (C-type lectin domain family 2, member h): enables, ISS PMID:11398965
- Pdcd1 (programmed cell death 1): enables, ISS; IEA; ISO
- Gpr158 (G protein-coupled receptor 158): enables, IMP PMID:25792749; IDA (part of positive regulation of neurotransmitter secretion; part of brain development; part of cognition) PMID:28851741
- Erbb3 (erb-b2 receptor tyrosine kinase 3): enables, IDA (part of ERBB2-ERBB3 signaling pathway; occurs in plasma membrane; directly positively regulates protein tyrosine kinase activity) PMID:9742126
- Chrna7 (cholinergic receptor, nicotinic, alpha polypeptide 7): enables, IDA (part of negative regulation of cytokine production involved in inflammatory response; occurs in macrophage; occurs in plasma membrane; has input Jak2; directly positively regulates non-membrane spanning protein tyrosine kinase activity) PMID:16025117; IDA (occurs in macrophage) PMID:20706987; IEA; ISO
- Cd3e (CD3 antigen, epsilon polypeptide): enables, IEA; IBA; ISO
- Plxnb2 (plexin B2): enables, IDA (part of receptor-mediated endocytosis) PMID:29100074; IEA; ISO
- Adgre5 (adhesion G protein-coupled receptor E5): enables, TAS PMID:10501980; IEA
- Tlr3 (toll-like receptor 3): enables, IDA (part of inflammatory response to wounding; part of positive regulation of cytokine production involved in inflammatory response; occurs in keratinocyte; occurs in plasma membrane) PMID:27830702; IEA; ISO
- Clec12a (C-type lectin domain family 12, member a): enables, IDA PMID:24631154; IDA PMID:31451663; IDA (part of negative regulation of neutrophil activation; part of negative regulation of inflammatory response) PMID:39143217; ISS; 3 more
- Nrxn1 (neurexin I): enables, IDA PMID:12796785; IBA; ISO
- Mrgpra3 (MAS-related GPR, member A3): enables, IMP PMID:20004959; IEA
- Cd79b (CD79B antigen): enables, IDA (part of B cell receptor signaling pathway; directly positively regulates protein tyrosine kinase activity) PMID:8626447; IEA
- Nfam1 (Nfat activating molecule with ITAM motif 1): enables, IEA; IBA; ISO; ISS PMID:12615919
- Il21r (interleukin 21 receptor): enables, IEA; ISO PMID:11016959
- Cd27 (CD27 antigen): enables, IDA PMID:9366422; IEA; ISO
- Gpr88 (G-protein coupled receptor 88): enables, ISS PMID:11056049
- Clec2i (C-type lectin domain family 2, member i): enables, ISS PMID:11398965
- Egfr (epidermal growth factor receptor): enables, ISO; IEA
- Trem2 (triggering receptor expressed on myeloid cells 2): enables, IBA; IEA; ISO; ISS PMID:10799849
- Lyve1 (lymphatic vessel endothelial hyaluronan receptor 1): enables, IDA PMID:11278811; IBA
- Tlr6 (toll-like receptor 6): contributes to, IEA; ISO | enables, IEA

Genes annotated directly: enables, IEA; ISO (10):
Sele Ryk Mrgpra5 Bmpr1b Tlr4 Itgal Mrgprx2 Erbb2 Tnfrsf11a Mrgprx1

Genes annotated directly: enables, IEA (124):
Adcyap1r1, Adgra1, Adgra2, Adgra3, Adgrb2, Adgrb3, Adgrd1, Adgre1, Adgre4, Adgrf1, Adgrf2, Adgrf3, Adgrf4, Adgrf5, Adgrg1, Adgrg2, Adgrg3, Adgrg4, Adgrg5, Adgrg6, Adgrg7, Adgrl1, Adgrl2, Adgrl3, Adgrl4,
Adgrv1, Calcr, Calcrl, Cd160, Cd247, Celsr1, Celsr2, Celsr3, Chrna1, Chrna10, Chrna2, Chrna3, Chrna4, Chrna5, Chrna6, Chrna9, Chrnb1, Chrnb2, Chrnb3, Chrnb4, Chrnd, Chrne, Chrng, Crhr1, Crhr2,
Epha10, Epor, Fas, Fcer1g, Flt3, Fzd1, Fzd10, Fzd2, Fzd3, Fzd4, Fzd5, Fzd6, Fzd7, Fzd8, Fzd9, Gabra1, Gabra2, Gabra3, Gabra4, Gabra5, Gabra6, Gabrb1, Gabrb2, Gabrb3, Gabrd,
Gabre, Gabrg1, Gabrg2, Gabrg3, Gabrp, Gabrq, Gabrr1, Gabrr2, Gabrr3, Gcgr, Gfra3, Ghrhr, Gipr, Glp1r, Glp2r, Glra1, Glra2, Glra3, Glra4, Glrb, Gpr157, Htr3a, Htr3b, Il27ra, Mrgpra1,
Mrgpra2a, Mrgpra2b, Mrgpra4, Mrgpra6, Mrgpra7, Mrgpra8, Mrgpra9, Mrgprb1, Mrgprb2, Mrgprb3, Mrgprb4, Mrgprb5, Mrgprb8, Pth1r, Pth2r, Sctr, Smo, Spn, Taar5, Thbd, Tlr5, Tnfrsf8, Vipr1, Vipr2

Genes annotated directly: enables, IBA (48):
- 6030468B19Rik (RIKEN cDNA 6030468B19 gene)
- A1bg (alpha-1-B glycoprotein)
- Antxr2 (anthrax toxin receptor 2)
- Antxrl (anthrax toxin receptor-like)
- Cd300a (CD300A molecule)
- Cd300c (CD300C molecule)
- Cd300c2 (CD300C molecule 2)
- Cd300e (CD300E molecule)
- Cd300lb (CD300 molecule like family member B)
- Cd300ld (CD300 molecule like family member d)
- Cd300ld2 (CD300 molecule like family member D2)
- Cd300ld3 (CD300 molecule like family member D3)
- Cd300lf (CD300 molecule like family member F)
- Cd300lg (CD300 molecule like family member G)
- Cd44 (CD44 antigen)
- Clec1a (C-type lectin domain family 1, member a)
- Fcmr (Fc fragment of IgM receptor)
- Fcrl5 (Fc receptor-like 5)
- Fcrl6 (Fc receptor-like 6)
- Fcrla (Fc receptor-like A)
- Fcrlb (Fc receptor-like B)
- Gm30083 (predicted gene, 30083)
- Gp6 (glycoprotein 6 platelet)
- Igsf1 (immunoglobulin superfamily, member 1)
- Kir3dl1 (killer cell immunoglobulin-like receptor, three domains, long cytoplasmic tail, 1)
- Klri1 (killer cell lectin-like receptor family I member 1)
- Klri2 (killer cell lectin-like receptor family I member 2)
- Kremen1 (kringle containing transmembrane protein 1)
- Kremen2 (kringle containing transmembrane protein 2)
- Lair1 (leukocyte-associated Ig-like receptor 1)
- Lilrb4a (leukocyte immunoglobulin-like receptor, subfamily B, member 4A)
- Lilrb4b (leukocyte immunoglobulin-like receptor, subfamily B, member 4B)
- Lmbr1 (limb region 1)
- Ly75 (lymphocyte antigen 75)
- Mrc2 (mannose receptor, C type 2)
- Ncr1 (natural cytotoxicity triggering receptor 1)
- Nrxn3 (neurexin III)
- Pecam1 (platelet/endothelial cell adhesion molecule 1)
- Pigr (polymeric immunoglobulin receptor)
- Pilra (paired immunoglobin-like type 2 receptor alpha)
- Pilrb1 (paired immunoglobin-like type 2 receptor beta 1)
- Pilrb2 (paired immunoglobin-like type 2 receptor beta 2)
- Pla2r1 (phospholipase A2 receptor 1)
- Tarm1 (T cell-interacting, activating receptor on myeloid cells 1)
- Tmigd3 (transmembrane and immunoglobulin domain containing 3)
- Tnfrsf19 (tumor necrosis factor receptor superfamily, member 19)
- Trem3 (triggering receptor expressed on myeloid cells 3)
- Treml1 (triggering receptor expressed on myeloid cells-like 1)

Genes annotated directly: enables, ISO (6):
Cd7 Tgfbr3 Cr2 Itgb2l Sorl1 Itgb2

Genes annotated directly: enables, IBA; IEA; ISO (4):
Edar, Havcr2, Lmbr1l, Cd69

Complexes and other annotated entities (9):
- Integrin alphav-beta8 complex: enables, NAS PMID:11970960
- Integrin alphaX-beta2 complex: enables, NAS PMID:19693543
- Integrin alpha10-beta1 complex: enables, NAS PMID:19693543
- Integrin alphaE-beta7 complex: enables, NAS PMID:25023170
- Integrin alphav-beta5 complex: enables, NAS PMID:19693543
- Glycoprotein Ib-IX-V-Filamin-A complex: enables, NAS PMID:23336709
- Integrin alphaIIb-beta3 complex: enables, NAS PMID:19693543
- integrin alpha4-beta1 complex: enables, NAS PMID:30819933
- Integrin alpha9-beta1 complex: enables, NAS PMID:19693543
